# mmu-miR-434-5p

Organism: Mus musculus
Source: DIANA-TarBase v9

Targets supported by HITS-CLIP (1):
Rfc1

Targets supported by Other (1):
- Rtl1 (retrotransposon Gaglike 1)
